microRNA set: SDCBP
Species: Homo sapiens
Database: miEAA, miRTarBase mature

microRNAs (20):
- hsa-miR-6839-3p
- hsa-miR-4507
- hsa-miR-155-5p
- hsa-miR-944
- hsa-miR-3119
- hsa-miR-3942-5p
- hsa-miR-4703-5p
- hsa-miR-3940-5p
- hsa-miR-5197-3p
- hsa-miR-511-3p
- hsa-miR-629-5p
- hsa-miR-3714
- hsa-miR-103a-3p
- hsa-miR-885-5p
- hsa-miR-6831-3p
- hsa-miR-587
- hsa-miR-26a-5p
- hsa-miR-30a-5p
- hsa-miR-216b-3p
- hsa-miR-548an
